Organism: Homo sapiens
Source: Harmonizome dataset ENCODE Transcription Factor Targets (part 3 of 4)
Set type: transcription factor
Association: target gene-transcription factor associations by binding of transcription factor near transcription start site of gene
Measurement: transcription factor DNA-binding by ChIP-seq

Genes, continued:
DAP3, CFL1P1, MRPL22, TSNAX-DISC1, RRN3, PJA2, COPS8, FAM241A, PPP1CC, CRYL1, MPZ, LPP, MIR423, TCTN1, SNORD75, TTLL5, TARS2, MORC3, HELB, SUB1, LEKR1, POC1B-GALNT4, RIOK1, EXOC8, PHYH,
CBX2, CEPT1, MPLKIP, USP6NL, PAXX, BOD1, DNAAF11, RP2, LOC440028, UBR2, BICDL3P, SHKBP1, EPGN, PALM, C4orf33, SFT2D2, CSF1R, MSL3, PRMT1, HYCC2, MT2A, LHFPL2, FMNL3, CRIP3, YPEL5,
ZNF441, MPZL1, ICMT, SMARCD3, SNORD124, USP16, LOC148413, THRAP3, XPOT, RAB43, PPP2R3C, ARMC8, APOL6, H3-3A, HELZ, IPMK, VPS51, FAM81A, TDG, E2F1, ARHGEF40, CCDC32, ZXDA, TMEM68, TXNRD1,
PCYOX1L, ASAP1, ELP1, H2AC15, CDKN2D, BICRA, MIB2, ANG, SCGB1D2, SLC39A2, LUZP1, MSTO2P, MORN1, RITA1, CIART, CCDC71, IQGAP3, CNPY4, PELI1, FSTL1, ETFRF1, MAP4K1, SNORA14B, PSMD13, PHF21B,
MED29, RPL7L1, NIPAL2, CLCN4, RTL8A, UTP15, C1QTNF6, TRAF6, REXO4, SNORD49B, IL20RA, ENSA, TMEM116, CENPA, RPL15, LEPR, ST13, HOXA4, BDNF-AS, TSC22D4, SEC14L2, RRP9, C22orf39, NUP85, TUBB3,
MIRLET7I, ETV4, ANKS6, AGO1, MXD4, GNAI1, PEX10, SDF4, METTL14, THRB, VWA5B2, CD59, SLC12A3, LGMN, HLA-A, EIPR1, ZNF277, PIAS4, HIVEP1, IL17RC, GFUS, FBXL3, TFAP2C, SPPL2B, ANXA5,
PPM1B, SERGEF, OS9, SFPQ, EBNA1BP2, SLC6A15, RNF32-DT, KLHL23, OR13J1, SNORD54, RPS4X, RUNDC1, OGFOD1, DDAH2, ALKBH4, PLEKHO2, TBC1D17, TMEM18, MPI, WWOX, SIGMAR1, DEK, SMIM8, SPRY2, CHRAC1,
PPIH, SRGAP1, RPS26, ZNF484, COP1, MAD2L1BP, PRDX6, CDK9, MUL1, CSTF3, HSPD1, PPP3CA, KDM1A, FANCE, INO80C, NUP37, KMT2A, ZNF623, DNAJC15, FNDC11, EIF2B2, PAXBP1-AS1, NKAPP1, NETO2, MAGEF1,
SYNGAP1, MRPL48, SHLD2, SOCS3, ENTR1, HOXA3, BATF3, ACOT9, METTL9, TECR, ZNF292, DMRTA1, ZNF614, SAMD12-AS1, PSTK, ZMAT3, ABHD10, MIR4754, LRRFIP2, ODR4, EML4, CMTR1, PALMD, GYG1, FBXL4,
ERN1, KCNMB4, MIR3153, PON2, GPHRB, BOD1L1, MICAL2, SIMC1, LOC100133315, ACP2, RAB11FIP1, EXOC2, NECAB3, FRAT2, NUDT22, PHTF2, DUSP28, ALDH9A1, PRKAR1B, UBR5, GOLGA2, SLC35G1, STRA13, ST3GAL4, UMPS,
ASB1, CPQ, CGAS, PLEKHG2, HERC1, EIF3G, MYH16, DDX51, CPNE1, KATNA1, PAPOLA, HDLBP, CCN3, METTL5, SERPINE1, BSDC1, PIP5KL1, MIR4727, SRP19, ANKRD44, SURF2, LSM14A, MTTP, CAMKK1, GABPB1-IT1,
EAF1, KCTD9, CYP51A1, TSC22D3, ETV5, GMFB, GADD45GIP1, ARHGAP24, CYB561, ELK1, POFUT4, CEP57L1, ELOVL3, DEPDC1, BUD23, ARHGEF2, SAFB, SAXO2, TPRN, CYLD, PDE10A, LOXL4, FZD5, SETD6, EHD1,
CFAP210, DNAJB9, ZNF43, LCN2, MELTF-AS1, SERBP1, ZFHX2, ISCA2, POLE2, CNTLN, RBMX, MIR22HG, GPR108, MAP6D1, GUF1, HACL2, GTF2I, MSI2, LUC7L, ITGA3, RAD51L3-RFFL, LOXL1, LOC100272217, SEC24B, SART3,
TMX4, CSNK1G3, CCDC88B, ACHE, RRM2B, HCCS, ZNF518A, ITCH, BRIX1, SYS1-DBNDD2, ZNF655, CRBN, MAP1LC3B, ITPR3, C16orf95, DUSP10, DNTTIP1, RIBC1, CCNG1, NAE1, PSMA4, SNHG29, LARS2, TANC1, PMEL,
PAPSS1, ZNF83, AFF1, NAMPT, GSK3B, PTPRH, TBCD, CAP1, MIR760, RPL24, ATP6V1G1, PCDH12, TMA7, TBC1D2B, COMMD2, PML, TMEM33, SLX4IP, ZNF25, ZNF707, IGF1R, SNHG6, SHROOM1, FOXK2, LIPA,
MAPK9, ZNF24, LDOC1, VASP, SPTBN4, IGF1, GGACT, MIR3913-2, TUT1, SPRYD3, DNAJC7, SEC11A, DYNC2H1, RHBDL2, ZNF473, GRIN3B, FBXO7, POLA2, PHF7, GSTA4, FOSL2, KANK2, DLK2, PPCDC, SLC2A4RG,
HACL1, POLR2J4, DNAJC28, FASTKD4, TOLLIP, SHB, RGS9, ANXA1, GLT8D1, AREL1, CENPP, EFNA3, C1GALT1, S100PBP, SECTM1, HMG20B, LGALS3BP, PHKA1, DNAJA4, GIGYF2, SRPK1, TMEM138, CCDC121, PYGB, WRNIP1,
NSMCE1, TERF2IP, INPP5B, STIL, TEX22, TGFA, F11R, SLC9A3-OT1, CEP131, G6PD, RPL26, ENKUR, TCTA, CENPH, ITFG2, SRSF10, GJB5, SEC61A1, ARHGEF11, NECAP2, PDK4, RPL37, RBM18, FXR1, CD300LG,
BBS7, HPS4, PARVA, THAP7, NT5DC3, ST20, MRPL50, SLC35E3, ADPRS, PCSK1, PPP1R3B, ARRDC2, FAM91A1, PRPF8, RBM14-RBM4, HIF1A, ZWILCH, C19orf12, MTFR2, FRYL, SNHG11, LGALSL, FADS1, DPY19L3, BCL6B,
ATG10, PIGB, KIN, HSPG2, HSDL1, SOCS7, HLA-DOB, PTPRU, PDF, GABBR2, LIMK1, NELFB, TULP2, TTC23, H2AJ, B4GALT7, TATDN3, MAPRE1, CLCC1, STIP1, USP13, RAD17, ARL15, XYLT2, IL13,
KCNJ12, DIP2B, GPBP1L1, DAPK1, MRPL24, ATXN7L3B, PUS7L, RPUSD3, ZBTB11, MIR3180-5, NUCLEOLIN, PPP1R13B, INPP4A, SCML1, CPNE7, ACTR3C, IKZF5, H2BC21, BCAR1, TOR3A, LRTOMT, C2CD2L, LURAP1L, KCNG4, MESD,
PC, TRIM4, S1PR2, IL17RD, TSSC4, IFT122, MRRF, MRPS33, REDIC1, DTWD2, TMEFF2, DDX54, TMEM54, PPP6C, SETD9, TMEM101, GPRC5A, ANTXR2, SCAMP5, SLC9B1, SYN3, STAT2, UBAC2-AS1, CNOT9, MRPS15,
ZSCAN32, FAM78A, UROS, VAMP1, EEF1AKMT2, NRSN1, C9orf40, NDUFV1, PURA, AFG2A, ERV3-1, ZSWIM1, GIT2, FHOD1, SEC13, SFXN5, DNAJC16, CCN2, CCDC82, HBQ1, CCNH, ASH1L, CYP1A1, PYGO2, C17orf58,
POFUT3, DHX40, PRKDC, PSMB2, DESI2, STC2, FKBP2, PGRMC2, PIF1, FSTL3, SPEN, DFFB, MICALL1, PSMD12, TPRG1L, TAB1, H2BC12, ADD1, LOC100505549, IDI1, IRF3, DNAJC22, DNAJB12, BIRC3, CCDC66,
RAP2C, NME3, GKAP1, SLC25A33, CALCOCO2, MIR4664, SLC30A10, RPL34, MIR378D2, RUNX1, ORMDL3, MORC4, RPL6, CHN1, BABAM2, PFDN5, COQ10B, PIGT, FBXO28, CDK4, DGKZ, TMEM238, C16orf46, MRPS21, ASXL1,
ZNF593, WWC2, TMUB2, ZNF350, LMNA, PPP2CA, ENG, NAB1, LOC100506023, THUMPD3, NSD2, SNX16, DYM, TXN2, SLC49A4, TMEM14B, AOPEP, PTGFRN, USP19, NUBP1, SLC35A2, DDX42, AP3S2, ZNF449, TSPAN3,
GMPS, ABHD11, NIP7, PATL1, KRABD5, LOC100128164, FBXO3, AKAP7, CHMP3, THG1L, IRX3, MIR3908, ABCA2, TOX4, PNPLA6, TRIM35, VAC14, GUCD1, MAP3K7, RPS16, S100A1, NDUFAF6, SNCG, WDR62, USP22,
LOC113230, SRSF2, ZNF195, SSBP4, LOC100289511, REEP1, CRB2, CNN2, TFAP2A, CC2D1A, ACAT2, DDX28, CUL4A, MRPS22, MIR4665, PIP4P2, STX16, H1-10, SULT1A1, NASP, HECTD4, CHRNA9, TUSC1, LOC728084, UFD1,
DNAJC14, CEP55, SRM, ADORA1, ZNF503-AS1, APBB3, ANKRD39, SYNM, LRATD2, PKN2, IBTK, SLC9B2, SFXN1, MBD1, FAM149B1, OTUD1, FAM227B, GINM1, HTT, ZEB1, DUSP4, WWP2, PKIB, ARL14EP, LONRF3,
CCDC93, CENPM, TNS2, FAM53C, SLC1A5, SKIC8, HNRNPH2, FAF2, PMPCB, SKP1, LINC02693, FRS3, CDC37, STXBP3, PRMT5, H2AC17, SERTAD2, PUDP, OSBPL6, MECOM, WDR97, PSME4, SGO2, GATD1, MORN2,
KIF20A, HNRNPR, MRPL35, IRAK4, SPIN4, ZNF248, JAG1, RNF40, KLHDC9, DNAAF10, SNORA17A, MARCHF8, RAB11A, TMTC1, PLCD3, C4orf46, ERCC6, TYW5, CHMP5, HAT1, TMEM63A, CHTF18, ZNF205, METTL25B, TOMM7,
CD99P1, CRYZL1, ZNF41, WEE1, BLCAP, ATP5MC2, DDRGK1, BCL11A, NPHP3, TMX2-CTNND1, RPS6KA1, BUB3, NPTN, ZNF816, SYNE2, RUVBL1, ARK2N, CREB3L4, FBXO9, EIF5A, PRKRA, EPRS1, DKKL1, RP1L1, ZNF524,
HEXA-AS1, LINC00239, SNORA84, H1-5, KDM7A, ADIRF, FRK, TOR2A, WFDC3, PDGFRL, TMED5, NFE2L1, TIMMDC1, C1orf74, SLC25A51, B3GALT6, OVOL2, RAB40C, GTPBP3, ITGB5, FOXQ1, TCERG1, RBKS, COX6B2, AGK,
DPM2, TMEM106B, KBTBD2, YTHDF1, JTB, FBXL18, CUL3, IFIT2, MIR4757, SCAND3, PLXNA2, AHR, HHATL, ANP32A, INHBE, TMEM50A, CKS1B, UBE2A, CCT6A3P, HDAC3, ZNF678, GUSBP1, RHOBTB3, ATP5PB, WDR31,
ZDHHC24, TRNT1, FABP5P3, GNA13, C16orf86, WDHD1, ACBD3, PSMD5, BORCS7, CHST13, WFIKKN1, CHORDC1, HMCN1, MIR663A, MIR3678, ALG5, GPHRA, DDX11L2, ZNF565, MVK, CD55, PDZD7, LRRC37A3, IRAK1BP1, CASTOR3P,
PGBD4, CHD1L, TTC17, RNU4ATAC, SEC24C, MYL6, WAPL, MIR135B, GAL, LINC03033, COMMD10, ING5, RIDA, RPN2, TEKTIP1, MGMT, UBE2G1, PIM3, ENHO, ZNF33A, LDB3, MTBP, TSLIG3C, TNPO1, CTNNAL1,
SNRPF, TBC1D2, ACAD8, GANAB, MRPL42, GBF1, H1-2, BAG4, NAPA, PIGF, CPTP, MDH1, PDGFA, MIR639, STK17A, LOC729506, CCDC180, GTF2H1, GTF3C5, CCDC88A, BCL2A1, FCRLA, JAGN1, SART1, B3GNT9,
ZNF426, SLC35F5, OGFOD3, NCOR1, AURKA, NOC2L, CLK4, ATF5, APRT, RARRES1, RMDN3, FOXL2NB, NUDT2, NOM1, LOC283710, GDF9, TAF7, LOC90246, ABCB8, MICU1, MAP3K20, CTNNBIP1, POPDC2, ATG12, STPG1,
SLC33A1, PRAME, CHMP4B, COL6A4P1, ZNF628, PTHLH, POLR1F, CLCN2, TOM1L1, TAF8, ZDHHC9, EPM2A, MIR4716, RPLP2, SWT1, ZYX, ADSL, HAUS6, DRAP1, CKAP4, MIR583, TCF4, SPHK2, GPN1, ZMYND19,
POLR1B, RHEB, PTEN, SEC31A, PRR11, EXTL3, HPS6, EPB41L4B, BRCA2, NCOA6, LIN54, PPP2R3A, MAP2K3, ANKRD31, MAP4K5, EBAG9, UCA1, ZC3H3, SPG7, SWI5, RXYLT1, BRAT1, CBX3, CHLSN, RANBP10,
RNF166, MMP15, COMMD9, BMP2, KGD4, EIF3D, TRIP11, EIF1AD, FBXO46, CHST14, HTR7, VPS37A, LYSET, COX7A2L, SDHAF3, NDUFA5, SLC30A9, S100A8, EMC9, CHAC2, ZFP36L1, UPF3B, HNRNPLL, EEF2, MED15,
CAPN1, H2AZ1, XPNPEP1, TSN, LOC283731, USP32, MLH3, FTL, IPO4, MRPS17, TSNARE1, DDX12P, YBX3, ELK3, FBF1, ARMC5, NIT1, ILF2, PKNOX1, KLC4, RNF138P1, OSMR, ANKRD30BL, LYRM1, MAFK,
HSPA6, CDK7, E2F8, FKBP1A, PITX1, IFT80, HIRIP3, FUBP1, TSHZ1, SLC20A1, RHOG, KPNA6, PTPA, ZNF12, ERG28, STAT6, TADA1, LONP2, ACVR2B, PATJ, STAT5B, ZC3HC1, CMC4, PSMA2, ZCCHC14,
KLF15, MIR3188, PEX26, AZI2, TSSK6, CLCN3, APC, NDRG1, SEBOX, MIR484, MSH6, PGAP3, SPIRE1, ARMC7, SCO1, THOC6, PHRF1, TXNDC12, CCDC120, BKGD, KHK, SYAP1, SDC3, AFDN-DT, CTXN1,
BAZ1B, RNF146, VPS4B, SNORD61, SEC24A, RPL7, NRP2, LOC145783, THSD1P1, LIG3, ZDHHC16, PPT1, ATXN1L, MANEAL, KBTBD7, POM121C, RIC8B, PNPLA3, IMPA2, CEBPB, NDUFA6, PLS1, CDS2, RNF135, MKRN1,
DBF4, CLUH, ATG16L1, AUH, TMEM97, BAZ2B, LOC100506178, NRM, CCN5, FHIP2A, ELF4, GID8, GLRX5, ZIC5, ALG8, DRC9, IMPDH1, FBXW4, CCNYL1, COX19, GFM2, CLDN1, EMG1, ARHGEF39, NT5M,
SOX7, CDC42BPB, TMEM47, ADAM22, EEIG1, SNORD83B, NHLRC2, UBAP1, FOXS1, ITSN2, COL27A1, ADGRE5, PAICS, RBX1, ING1, LAG3, UBQLN2, STAM2, PDIA4, IGHMBP2, KAZALD1, CNOT4, NGRN, FGD6, PRDX2,
SNORA67, DHX8, CHERP, DMTF1, HERC3, MTA2, ORMDL1, PAWR, CASC2, NEGR1, RFC4, LOC100132111, MAB21L3, ZNF629, TSNAX, MTRR, MXD3, KIAA1586, ZNF792, URM1, HPF1, IQCF4P, NACC1, DHODH, TMEM214,
HDDC2, CREBBP, SLC9A8, MGST2, HYAL3, AP1M1, SH3BP4, ROM1, ADCK1, NME1, WDR27, NABP1, LINC01621, TNFRSF12A, POLG2, REEP6, PPHLN1, LSM11, MADD, ANKRD9, FAM131C, RBM34, C20orf144, SLC12A6, MIR3618,
LRSAM1, TMEM14C, FAM24A, FUCA2, SUCLG2, NAGLU, PITRM1, TMEM139, GFM1, TBC1D22A, LOC100131496, ZFR, PTPN3, TMEM41B, SOX4, FKBP7, ZSCAN16, SCYL1, LIMS1, TAOK2, TUFT1, COPA, SCNN1D, WWC2-AS2, LY6K,
THYN1, SNX25, SELENOH, ANKS1A, CCDC191, CBX8, IGFALS, RTN4RL2, RAB4B-EGLN2, REPIN1, CMAS, PPP4R2, LMAN2, LCORL, SH3BP1, PCMT1, ZBTB48, TMEM176B, MARCHF2, CIITA, PRDM1, GBA2, MEAF6, CDK18, GEMIN5,
DOT1L, ISLR2, TSLIG1, HSF2BP, BLOC1S1-RDH5, NECAP1, DZANK1, SNHG4, CLN3, EIF5, NDUFB7, SLC46A1, TAX1BP3, OGFRL1, EIF2S3, ATP2A2, PEX3, CDK1, PCNX2, ECH1, MAOA, EPB41L5, GOLGA1, CUEDC1, C11orf71,
COX6C, ABR, PLAA, TJP3, TBC1D16, HLTF, SPG11, WASHC3, MAP3K12, GPAA1, UBL7, TMEM45A, RWDD3, RASD2, ATG2B, LEMD2, AAAS, GJB3, RBBP8, SEZ6L2, BIRC2, LIPT2, ORC3, NWD1, COA1,
CCNB2, FAM222A, RPS6KC1, HDAC11, BRK1, EXOC7, JPT1, TACC3, AGBL3, EMD, SELENOS, GNAI3, H3C4, ZDHHC2, CCDC68, TOMM5, CDK17, MRNIP, TMED4, LONP1, FNBP4, ABHD6, UBE2J1, FDX1, RBAK,
PDCD5, SCN4A, RAB26, FSD1L, SP140, ARIH2OS, ZNF496, SYT11, POLR2L, EIF6, ANKFY1, SLC7A5, LOC391322, TBC1D15, CEP152, NR1D2, PEX14, PPP1R12C, IL15, PUM3, TESC, TULP3, TSLIG2, ANAPC4, ATF3,
POLH, GSPT1, PTPRE, TCF3, CDCA5, NT5C1A, ZNHIT2, PRKD2, LDLRAD1, CRACR2B, DCAF11, SELENOT, MIR658, ZNF653, MIR4678, HIRA, SUOX, GREB1L, CTPS2, ABHD5, SMARCD1, SARNP, DHRS13, ZFAND2B, C9orf43,
SLC35F2, CARHSP1, XXYLT1, STK24, LRRIQ1, MCFD2, MTMR2, TRIM45, LRRC61, MAN2A1, NKD1, PIGS, GEMIN8, MEST, ZDHHC4, AXDND1, RNF114, MYH7B, ARHGEF16, GDAP1L1, ATG7, ERCC5, MIR17HG, CLN6, IGF2BP2,
DUS4L, SREBF1, DTX3L, RYBP, MIR1224, RRAGA, S100A9, MCUR1, KCTD18, NCOA3, CAPZA1, CEP20, FBXW9, AADAT, CFAP97, DGCR2, KAT6B, SNHG10, PTPN9, CCDC127, TRERF1, TEX10, CLEC11A, MIR4522, CELSR1,
TGFB2, GIPR, GYPC, KDM8, SUPT3H, ZSCAN29, SLC29A1, BRF1, MYLIP, KXD1, TUBB2A, SH2D4A, CAMTA1, SIRT6, ZNF639, POLR1E, PPP3R1, FBH1, TSPYL1, SMARCA5, MINK1, C2orf72, MGAT2, ANKRD37, KMT5A,
DDIT4, RAPGEFL1, BRD10, TOMM34, RSL24D1, FRAS1, PROCA1, H4C16, TMEM35A, CTC1, MRPL52, CYRIB, CORO7-PAM16, CBR1, SNORA64, PET100, ARRDC1, ZNF641, DNMT3B, ARFGAP3, LOC100287042, PHYKPL, LOC100270746, GSR, PTP4A2,
ZCCHC24, NRP1, GGH, HHEX, ERMP1, FOXRED1, GPATCH2L, ZNF138, CCDC14, PMM1, FXYD5, CTSZ, TMX2, PALS2, EPS15L1, LHPP, LBP, TBCC, GRK2, ZSCAN2, TBC1D12, HMGB1, PIM2, POLD3, SNORD55,
CYFIP1, FBXO5, NONO, RHOT2, BCL10, SMC1B, ACTR8, PYROXD2, CROT, H1-0, SLC29A3, MIA3, YAF2, JARID2, SHF, MIR326, TPT1, SLC26A10P, KLHL15, SMARCA2, TMCO4, LOC389247, EFNA4, KLHDC8B, KANSL2,
YY1, VPS39, NQO1, BNIP2, ST6GALNAC6, MIR3646, DAG1, ELAC1, AP3D1, MAD2L1, HADHB, MRTO4, SPOUT1, INO80B-WBP1, ATP9B, SMAD2, DHFR2, LINC00482, ADGRE2, PFDN2, PHKA2, MIR615, DCUN1D4, SERTAD1, PET117,
CT62, RBM43, NOCT, TP53RK, ZNF271P, C14orf132, RELCH, CETN2, EXTL2, DHRS3, SNORD76, EVPLL, NUP214, MOK, ATP5MJ, LOC81691, CTU2, L3HYPDH, ALG6, SLC25A32, CBLL1, MIEF1, CDC23, PLCXD1, ETAA1,
MAPK12, STRADA, ZNF557, HJURP, POU3F2, ACTN3, E2F4, BCAT2, LSMEM1, JOSD2, PYM1, TMTC3, TRAPPC14, HAUS2, TIMM17B, C11orf65, OR2K2, TRAPPC5, ZNF777, MEAK7, ATOSB, C6orf62, AKIRIN2, RAB21, PDLIM1,
OSBPL1A, FBXO38, MLKL, ABCA11P, SLC66A2, ZNF594, SEMA3F, GEMIN8P4, H2BC14, BCL9, ULK4, FIS1, LRIG3, LOC149950, S100A16, AP3B2, RGL1, BMP6, MRPS14, BOP1, CBL, CRY2, RPTOR, INO80B, MTFMT,
TSPOAP1, MIR759, NCBP1, EIF4ENIF1, NXNL2, LINC00163, OAZ1, WDR6, HRH1, TIGAR, FEZ2, SMAD5, LRCH1, CENPS-CORT, ZBTB33, PAIP1, MMD, MAD1L1, LRBA, ALG2, ZNF771, EEIG2, TICAM1, H2AC7, GPALPP1,
LINC03042, SQOR, MIR1250, EXO1, RDH14, TXNIP, USP34, CD320, ZBTB34, POLR1D, PAM, BTG2, LMBR1L, MYRF, DUSP7, CCDC34, SNHG3, RHEBL1, IFT22, NFX1, ZNF544, VPS11, ZNF17, POLD1, PELP1,
GBE1, MTHFS, RPRD2, DPAGT1, ACVR1B, LARP4, PRKCI, PPIL6, MAP2K5, MCM3AP-AS1, S100A4, METTL17, TMEM128, ENAH, EXT1, MED21, B3GALNT2, PHTF1, UBXN8, BCAS2, AKAP1, GATB, FLOT2, AAMDC, BCDIN3D,
TRIP6, ALS2, POP7, MRPS12, RTN4IP1, DHX36, CCNQ, SMARCAD1, SNRPB2, FBXO42, TMCO6, MIR4470, ZFAND5, PSMB8, SCAMP4, HTRA2, TMOD3, SNRPB, IL17RB, GNPDA2, KLHL11, C3orf52, CNP, NUP62, ACY1,
HLA-DQB1, RNFT2, FIRRM, CALR3, SAMHD1, SLC7A1, C21orf91, PRCP, BCL2L2, SPRING1, MFSD6, KCNQ5, UNC50, GTF2E2, MOB3C, ZFYVE27, PLAAT3, FSAF1, SVIP, SLC48A1, SNAPC4, PTGDR2, TGFBRAP1, H3-3B, LOC286190,
ARHGAP10, MFSD1, PFAS, PTK2B, HOXA5, FBXL19-AS1, RAB34, ARHGAP18, HSD17B12, SIX5, AJUBA, ITGB1BP1, DCP1B, TBXA2R, CLP1, TPMT, RSU1, LOC100506844, U2AF1, TMEM52, MARF1, EIF4A2, CFAP97D1, PCGF2, COMMD3-BMI1,
WNT9A, FBXO8, PKP4, EOMES, OCIAD2, SEM1, PNRC1, AGA, GSTO1, MSRB1, EPOP, ACP6, UVRAG, FLJ30679, TMEM164, ZNF598, RAB22A, TIGD1, MX1, ZWINT, TIRAP, ABHD14A-ACY1, POPDC3, ZNF302, ATP6V1B2,
ATG5, EMP2, MIOS, ACYP1, TBC1D9, ALAD, CALD1, EMC2, CSRP1, JRKL, CNOT6L, IFT25, AKAP11, LARP7, TRIQK, TP53, PRMT9, SNORD37, TAF1B, CORO1A, HMX2, GOLGA5, PARP9, FAM86EP, GNG10,
VEZT, GLCE, RNF31, STN1, SNORD99, RAB3D, NPNT, JMY, DNMT1, CNDP2, HIBADH, PPP3CA-DT, LOC100130093, ATAD5, PPP1R8, MYO19, IFT20, PARP6, SMARCC2, TENT5B, LSG1, RBM27, NLRP1, USP28, ALYREF,
CPT2, GNAI2, SDSL, RNF25, LRR1, GK5, MIR449C, RINT1, ZFAT, PPM1M, FAM219A, OSBPL2, ERCC6L2-AS1, SEMA4B, AKR1A1, PLEKHA4, PPP1R9A, JUND, SYT17, KITLG, ARPIN-AP3S2, RNF44, FLVCR1, IKBKG, CERT1,
CPVL, ARHGAP40, DSTYK, C12orf57, METAP2, CAPRIN1, ETS2, GRM2, CAPN15, ANKRD34A, MIR3621, COPB1, IRF2, SLC25A43, APOLD1, KCNK1, C19orf48P, DDX3X, CDKN2B, LRRC45, SLC25A14, LTB4R2, GPR161, MR1, NOP10,
OTUD6B, UBE2O, FOXD2, SLF2, ZFAND4, INTS13, QNG1, GPSM2, TWNK, HAGH, XKR7, ACTA2, CLCF1, TRIM37, TSC1, AHDC1, PTMA, MIR770, SLIRP, SLC67A1, ZNF622, LGALS1, TEAD3, PRORP, ARPC5,
NR1H2, ACTL10, MIR636, C8orf82, LMO2, RAD51D, FIMP1, CTDSPL, HIVEP2, PRPF40A, TECPR1, DENND1A, CHCHD10, MAP2K4, C1RL, CAND1, BAIAP2, GK, CCDC18, FIGNL1, SAMSN1, SH2B1, MAL2, MIR3917, FXYD4,
ITGB3BP, JPT2, CREBRF, GOLGA8B, OGT, YKT6, RNF217-AS1, GOLPH3, ZNF805, C2CD4A, H2BC18, EHHADH, ZNF394, GABPA, CSKMT, E2F2, ZBTB26, SLC25A30, PEA15, TOR1B, HCFC1R1, UQCC1, NBEAL1, CDK6, TAGLN2,
MRPS25, DUSP8, ING4, ESCO1, PPM1J, SEPTIN9, SMCR8, GTF2B, FBXL5, MIR130B, TTC21A, ZNHIT6, CDCA8, EFL1, ZNF281, CTSE, PHACTR4, UBE2D3, MTCH1, THAP11, PNKD, PTPN12, BAD, AKIRIN1, HDAC5,
NUP107, MIR320A, RASA2, TKFC, FTSJ1, KDM4A, CDC42BPA, RAPGEF1, SCAF8, RPL21P28, RNH1, CCDC92, LOC286059, FLYWCH2, SPOPL, PTPN23, CXXC5, STXBP4, VIPR1, KIZ, STARD4, GADD45B, CCDC110, RPIA, COA4,
LOC256880, PDCL, IL24, EPDR1, CDK5RAP2, DHRS7, NUDCD2, PLEKHA8P1, ZNF638, ICAM1, DDX18, PFKFB3, PTPN1, KLHL30, ZNF37BP, SBF1, FGFRL1, MRPL36, PLEKHA7, REV1, POU2F1, AIFM2, TGDS, KLHL26, LAMC1,
SLC25A39, BIN1, ZNF697, TACO1, GLRX, UBE2T, RAB11FIP3, CALCOCO1, ERP44, BABAM1, KLHL25, HMCES, PARP1, PDE7A, PTER, MEX3A, TTPAL, POC5, FCHO2, ACAD11, ALCAM, KANSL1L, MISP, NDUFAF1, RPS15,
CLDN23, EXOC3, KATNB1, BRCC3, GNG11, STARD3NL, ZP3, SLAIN2, GALT, SDHC, SPATA2, WBP1, EIF3L, AMER1, THAP10, MED20, PSMD3, PDP1, ABCA5, FCSK, MACROD1, GCNT2, SETD1A, ADAMTS15, SPEF2,
ANXA3, STAT3, RPL27A, KLF2, CDC20, DHFR, BLOC1S5-TXNDC5, ACER2, LRRC56, SEC11C, C2orf15, AGAP1, CIMAP1C, SGTA, COG1, PAN3, LPIN1, TMEM35B, PCSK4, SRD5A1, SNORD58A, TIPRL, CAMKMT, FRAT1, TMEM234,
SNORD28, FBXO44, PFDN4, PKD2L2, ZBED3, NPR1, SNORA52, GPD2, ZC2HC1A, ZNF684, IER5L, PLOD2, MIR647, MRPL11, GRK1, ZC3H12A, PSME3, AVEN, DMXL2, SRSF5, SENP5, CETN4P, GNS, PRR13, OXSR1,
ATXN10, ZNF561, ZFYVE21, ZNF431, TLE3, FANCD2, UBA52, MAP2K7, KLHL36, POLR3GL, LNP1, OSGIN2, TDP1, SNX30, HSPA4, SLC35B4, KAT6A, TRIB3, KLHL21, SSTR3, PRAF2, SMIM13, FAM177A1, DYRK1B, FKBP5,
ELF1, WDSUB1, BBS10, RICTOR, YAE1, BORCS8-MEF2B, CHCHD7, PSMB7, DDHD1, TYMP, DCD, NUDT17, ACTN4, SIX4, PCGF5, PLD3, LINC00526, CDHR2, TOGARAM1, CLPX, ORC4, JMJD6, KCTD10, PSMD11, CFAP57,
TCEAL1, UBXN4, MYCBP, BBS4, INPP5K, CABLES1, SIRT5, MRPL46, NRBF2, TYW1B, UGP2, THEM6, ATP7A, TRADD, NDUFAF7, LAMTOR2, SCLT1, SENP3, AP2M1, SRP54, SEPTIN10, RIMOC1, BCL2L1, PIN1, YTHDC2,
ZKSCAN4, THOC2, AP1AR, CLDN4, NECTIN2, SNORA6, SPAG5, PRRC1, TRIM62, USP7, ZNF91, ADGRF2P, SLC25A6, SVIL, DZIP1L, ASIC1, TMEM79, EML5, ARL4A, PRADC1, ADAM15, HACD1, STIMATE-MUSTN1, PSMG4, ZNF444,
STK36, APBA3, ATP5PD, TLR6, EIF3B, B4GALNT1, DLX4, SMARCC1, ZNF837, RFK, MCRIP2, LRCH3, NAXE, UNK, EMC4, PCYT1A, CCNT1, SPR, SLC35B3, FOXP4, EZH2, RAB6A, TCP1, DNAJC11, XPR1,
ODAD3, ANKRD54, PGAM1, HOXC10, YJU2B, DHX29, VPS72, HDAC8, MIR3179-1, PMS2, EMC3, ELP4, ARL6IP6, CDK13, UQCC2, B3GNT2, TSPAN12, SH3GLB1, VPS37B, LOC100130950, SKAP2, KRABD4, CLIC4, SOWAHC, ADGRA2,
CCNK, C1orf52, UBLCP1, AP1S2, HBP1, SLC35A5, MIR3199-2, AMZ1, UNC119B, UPF2, PARL, ENTPD5, LCLAT1, CENPN, TPCN1, RPGRIP1L, CAPZA2, RTKN, FASN, SNRNP35, ERCC3, INTS10, TMEM258, PPA2, CRIP2,
WDR77, CLINT1, IMPDH2, HOXA11-AS, ERLEC1, SLC35B1, ACBD4, EPC2, ZBED4, MMRN2, DAB2, SP140L, VAPA, MTO1, HLX, INSIG1, LIX1L, ALG11, RDH5, C1QBP, ZNF747, OR4D5, AGT, DDX24, CD82,
ENKD1, ATR, RFC2, B4GALT2, RHOB, ANKEF1, FANCM, GON7, SCRT2, NTAQ1, NDUFAB1, DOLK, DALRD3, HMGN4, USP1, RCN2, AHNAK, CHIC2, ITGB2, CIP2A, ATRX, PPY, DUS1L, CBR4, CPAP,
ADAR, AMIGO2, NFS1, PRXL2B, TTLL11, ELP5, LGALS8-AS1, CCDC90B, CCDC122, NUAK1, EYA4, GFOD1, TSPAN13, CBS, RBM48, LIMCH1, MAP3K8, MIR4763, FLVCR2, FAM110A, FRMD6-AS1, KPNA2, TRIM25, DNM1L, GUSB,
CHIC1, FBXO11, BRWD3, PGD, TMEM59, DNASE2, MBD2, SLC25A19, KCTD11, TAF12, LXN, FAM76A, TBC1D3, ABHD18, PMF1-BGLAP, LANCL2, TIA1, FNBP1L, MEX3C, DUSP3, USP38, SPOP, SGSM3, MPHOSPH10, CRCP,
PIGV, ALG10B, EPB41L4A-AS1, TSEN34, SCYL2, NCR3LG1, LYPLAL1, HSPB1, CHD7, TRA2A, DLG4, IQCH, MEGF11, ERBIN, TIPIN, LINC00339, ATG3, POLD4, ZNF57, WASHC2C, EIF4G1, HSD3B7, PDK3, CREB3, GLI4,
DCTPP1, APLF, OCIAD1, PAN3-AS1, EHBP1, GAD1, CHMP1A, SCARNA16, IL20, PLD6, SERPINB5, ROMO1, DNAJC27, SACK1D, CLEC2L, SLC6A7, C19orf33, SYCE2, CRLS1, RPA2, NCKIPSD, LDLR, PDLIM5, ITPKC, DHTKD1,
DCXR, RFX7, RASSF9, LIN7C, FKBP11, SLC8A1, SLC7A2, LMTK2, APP, HSPA5, POLI, ATXN1, CNPPD1, TELO2, BANP, ANKRD49, DNAAF3, VPS45, TCFL5, TP53INP2, WLS, ZBTB7A, FBXO33, YWHAQ, VCF1,
SAT2, HOXC4, H2AC25, SLC39A13, CCT4, ACTR1B, KCNN4, ICA1L, MFN2, SPART-AS1, PPM1K, TEC, ZNF799, ANGEL1, SNN, EXOG, TRAPPC10, NCLN, MMS19, ACO1, NFYC, FANK1, RECQL4, PSMC3IP, B3GALT4,
TCEAL8, DENND5B, DNAJC18, RSPH6A, ODC1, MARK3, UBE4B, VMO1, IL11RA, SCAMP2, AP5Z1, ZNF286A, RPLP0, ANAPC1, SNORA10, MRPL19, SECISBP2L, IPO7, LRRC1, RNF103, REEP4, OST4, HSPE1-MOB4, ADSS2, SLC25A45,
MBD3, TENT2, LOC100129518, PROCR, LOC100130691, RBM23, RASGRP1, MOCOS, BCL6, NDUFA12, NUDC, ACOT7, LHX4, TBP, TFPT, HMOX2, MRPL38, FOXJ3, UBE2B, CHRM4, RPL17, CCPG1, SNORD65, EMP3, GTSE1-DT,
TSPAN31, NDC1, NDUFV3, PLSCR3, RNF19B, VDAC3, TAF1C, SMYD3, UBR7, SMIM12, RECQL5, ABCC5, PPP2R3B, CHST12, HACD2, CNIH1, LINC02870, FBXO27, CAPZB, HS1BP3, ACADSB, GOSR1, CHMP1B, ZHX1-C8orf76, DAGLA,
HSP90B1, MANBAL, CALM3, SAXO6, EPHA6, ZNF592, ATXN7L1, RNF24, GGNBP1, TNFRSF10B, ATXN3, ETV6, NDUFC1, RPS23, DLX1, CCNI, SLC35A4, SLC1A4, SOD2, TRAFD1, SYS1, OSGIN1, PLEKHF1, CHURC1, MKS1,
PHLDA1, OSBPL11, SQSTM1, COQ6, BLTP3B, ACAT1, ZNF567, SMS, RPL32P3, MIR936, PSMD6, CELSR2, LAMP1, NBL1, ERLIN2, SNORD12C, ROCK1, PLPP1, ARL2BP, EP300, H2BC4, COL25A1, NOTCH2NLA, SPCS2, MIR1292,
BCAS4, HSD17B14, ADCY4, ALG13, CUTA, PPP1R13L, UBE2S, AP3B1, VWC2L, EFTUD2, PRKCD, MBP, MAP3K14, RPS15A, MIR3656, SNUPN, EPHB3, MCPH1, LINC00472, RUSC2, IL6ST, GLTPD2, COPS7A, NR4A2, PBLD,
PMS2P5, GAS2L1, LINC00475, PFKFB2, SELENBP1, CD109, ADAT2, SLC35E2B, SKI, GNA15, TMEM38A, CMSS1, SMCHD1, CARS1, SORCS2, NKIRAS2, FOXN2, HNRNPAB, PFKFB4, SF3A3, HAUS3, MITD1, PCBD1, TMED7-TICAM2, NECTIN1

Gene set: ZKSCAN1
zinc finger with KRAB and SCAN domains 1. The ZKSCAN1 gene encodes a transcriptional regulator of the KRAB (Kruppel-associated box) subfamily of zinc finger proteins, which contain repeated Cys2-His2 (C2H2) zinc finger domains that are connected by conserved sequences, called H/C links (summarized by Tommerup and Vissing, 1995 [PubMed 7557990]). Transcriptional regulatory proteins containing tandemly repeated zinc finger domains are thought to be involved in both normal and abnormal cellular proliferation and differentiation. See ZNF91 (MIM 603971) for general information on zinc finger proteins.[supplied by OMIM, Jul 2010] (NCBI Entrez Gene Database, 7586)
Link: http://www.ncbi.nlm.nih.gov/gene/7586
